Relations of Homo sapiens GEMIN8P4 in curated interaction databases, through Pathway Commons

GEMIN8P4 interacts with CRYGB (BioGRID) [PMID 33961781]; CRYGC (BioGRID) [PMID 33961781]; NEDD8-MDP1 (BioGRID) [PMID 33961781]; OTX1 (BioGRID) [PMID 25416956].